Disease: progressive myoclonus epilepsy 7
Species: Mus musculus
Database: Rat Genome Database disease ontology annotations
Description: A progressive myoclonus epilepsy characterized by onset of severe progressive myoclonus and infrequent tonic-clonic seizures in the first or second decades of life that has material basis in heterozygous mutation in the KCNC1 gene on chromosome 11p15.1.
Identifier: DOID:0111447
Synonyms: EPM7; KCNC1-related condition; KCNC1-RELATED DISORDER; MEAK; myoclonus epilepsy and ataxia due to potassium channel mutation; PME type 7
Parent terms: is a autosomal dominant disease; is a progressive myoclonus epilepsy
Evidence codes: IAGP association of genotype and phenotype; ISO sequence orthology

Genes annotated directly (1):
- Kcnc1 (potassium voltage gated channel, Shaw-related subfamily, member 1): IAGP from MouseDO; ISO from OMIM; ISO from ClinVar PMID:17576681
